Organism: Homo sapiens
Source: miEAA, GO Annotations indirect mature (part 1 of 2)

microRNAs (1788):
hsa-let-7a-2-3p, hsa-let-7a-3p, hsa-let-7a-5p, hsa-let-7b-3p, hsa-let-7b-5p, hsa-let-7c-5p, hsa-let-7d-5p, hsa-let-7e-5p, hsa-let-7f-1-3p, hsa-let-7f-2-3p, hsa-let-7f-5p, hsa-let-7g-3p, hsa-let-7g-5p, hsa-let-7i-5p, hsa-miR-1-3p, hsa-miR-1-5p, hsa-miR-100-5p, hsa-miR-101-3p, hsa-miR-101-5p, hsa-miR-103a-3p, hsa-miR-105-3p, hsa-miR-105-5p, hsa-miR-106a-3p, hsa-miR-106a-5p, hsa-miR-106b-5p,
hsa-miR-107, hsa-miR-10a-5p, hsa-miR-10b-3p, hsa-miR-10b-5p, hsa-miR-1178-5p, hsa-miR-1179, hsa-miR-1180-3p, hsa-miR-1180-5p, hsa-miR-1182, hsa-miR-1183, hsa-miR-1184, hsa-miR-1185-1-3p, hsa-miR-1185-2-3p, hsa-miR-1193, hsa-miR-1200, hsa-miR-1206, hsa-miR-1207-5p, hsa-miR-122-5p, hsa-miR-1224-3p, hsa-miR-1225-3p, hsa-miR-1226-3p, hsa-miR-1226-5p, hsa-miR-1227-3p, hsa-miR-1228-3p, hsa-miR-1228-5p,
hsa-miR-1229-3p, hsa-miR-1229-5p, hsa-miR-1231, hsa-miR-1233-3p, hsa-miR-1233-5p, hsa-miR-1234-3p, hsa-miR-1236-3p, hsa-miR-1237-3p, hsa-miR-1237-5p, hsa-miR-1238-5p, hsa-miR-124-3p, hsa-miR-124-5p, hsa-miR-1244, hsa-miR-1245a, hsa-miR-1245b-3p, hsa-miR-1245b-5p, hsa-miR-1246, hsa-miR-1247-3p, hsa-miR-1247-5p, hsa-miR-1248, hsa-miR-1249-5p, hsa-miR-1250-3p, hsa-miR-1251-3p, hsa-miR-1251-5p, hsa-miR-1252-3p,
hsa-miR-1252-5p, hsa-miR-1253, hsa-miR-1255a, hsa-miR-1255b-5p, hsa-miR-1256, hsa-miR-125a-3p, hsa-miR-125a-5p, hsa-miR-125b-1-3p, hsa-miR-125b-2-3p, hsa-miR-125b-5p, hsa-miR-126-3p, hsa-miR-126-5p, hsa-miR-1260a, hsa-miR-1260b, hsa-miR-1262, hsa-miR-1264, hsa-miR-1265, hsa-miR-1266-5p, hsa-miR-1270, hsa-miR-1271-3p, hsa-miR-1271-5p, hsa-miR-1272, hsa-miR-1273h-5p, hsa-miR-1275, hsa-miR-1276,
hsa-miR-1277-5p, hsa-miR-1279, hsa-miR-128-3p, hsa-miR-1281, hsa-miR-1285-3p, hsa-miR-1286, hsa-miR-1287-3p, hsa-miR-1287-5p, hsa-miR-1288-5p, hsa-miR-1289, hsa-miR-129-1-3p, hsa-miR-129-2-3p, hsa-miR-129-5p, hsa-miR-1290, hsa-miR-1291, hsa-miR-1292-3p, hsa-miR-1293, hsa-miR-1294, hsa-miR-1295a, hsa-miR-1296-3p, hsa-miR-1296-5p, hsa-miR-1297, hsa-miR-1301-3p, hsa-miR-1301-5p, hsa-miR-1303,
hsa-miR-1304-3p, hsa-miR-1306-5p, hsa-miR-1307-3p, hsa-miR-130a-3p, hsa-miR-130b-3p, hsa-miR-130b-5p, hsa-miR-132-3p, hsa-miR-1321, hsa-miR-1322, hsa-miR-1324, hsa-miR-133a-3p, hsa-miR-133a-5p, hsa-miR-133b, hsa-miR-134-3p, hsa-miR-134-5p, hsa-miR-1343-5p, hsa-miR-135a-5p, hsa-miR-135b-5p, hsa-miR-136-3p, hsa-miR-137-3p, hsa-miR-138-1-3p, hsa-miR-138-5p, hsa-miR-139-3p, hsa-miR-139-5p, hsa-miR-140-3p,
hsa-miR-140-5p, hsa-miR-141-3p, hsa-miR-141-5p, hsa-miR-142-3p, hsa-miR-142-5p, hsa-miR-143-3p, hsa-miR-143-5p, hsa-miR-144-3p, hsa-miR-144-5p, hsa-miR-145-3p, hsa-miR-145-5p, hsa-miR-1468-3p, hsa-miR-146a-3p, hsa-miR-146a-5p, hsa-miR-146b-3p, hsa-miR-146b-5p, hsa-miR-147a, hsa-miR-148a-3p, hsa-miR-148a-5p, hsa-miR-148b-3p, hsa-miR-149-3p, hsa-miR-149-5p, hsa-miR-150-3p, hsa-miR-150-5p, hsa-miR-151a-3p,
hsa-miR-152-3p, hsa-miR-152-5p, hsa-miR-153-3p, hsa-miR-153-5p, hsa-miR-1537-5p, hsa-miR-1538, hsa-miR-154-5p, hsa-miR-155-3p, hsa-miR-155-5p, hsa-miR-15a-3p, hsa-miR-15a-5p, hsa-miR-15b-3p, hsa-miR-15b-5p, hsa-miR-16-5p, hsa-miR-17-3p, hsa-miR-17-5p, hsa-miR-181a-2-3p, hsa-miR-181a-3p, hsa-miR-181a-5p, hsa-miR-181b-2-3p, hsa-miR-181b-3p, hsa-miR-181b-5p, hsa-miR-181c-5p, hsa-miR-181d-5p, hsa-miR-182-5p,
hsa-miR-1825, hsa-miR-1827, hsa-miR-183-5p, hsa-miR-184, hsa-miR-185-3p, hsa-miR-185-5p, hsa-miR-186-3p, hsa-miR-186-5p, hsa-miR-187-5p, hsa-miR-188-3p, hsa-miR-188-5p, hsa-miR-18a-3p, hsa-miR-18a-5p, hsa-miR-18b-5p, hsa-miR-1908-5p, hsa-miR-1909-3p, hsa-miR-190a-3p, hsa-miR-190a-5p, hsa-miR-190b-5p, hsa-miR-191-3p, hsa-miR-1910-3p, hsa-miR-1910-5p, hsa-miR-1911-3p, hsa-miR-1913, hsa-miR-1914-3p,
hsa-miR-1914-5p, hsa-miR-1915-3p, hsa-miR-192-3p, hsa-miR-192-5p, hsa-miR-193a-3p, hsa-miR-193a-5p, hsa-miR-193b-3p, hsa-miR-193b-5p, hsa-miR-194-3p, hsa-miR-194-5p, hsa-miR-195-5p, hsa-miR-196a-3p, hsa-miR-196a-5p, hsa-miR-196b-5p, hsa-miR-197-3p, hsa-miR-197-5p, hsa-miR-1972, hsa-miR-1976, hsa-miR-198, hsa-miR-199a-3p, hsa-miR-199a-5p, hsa-miR-199b-3p, hsa-miR-199b-5p, hsa-miR-19a-3p, hsa-miR-19a-5p,
hsa-miR-19b-1-5p, hsa-miR-19b-2-5p, hsa-miR-19b-3p, hsa-miR-200a-3p, hsa-miR-200a-5p, hsa-miR-200b-3p, hsa-miR-200b-5p, hsa-miR-200c-3p, hsa-miR-202-3p, hsa-miR-202-5p, hsa-miR-203a-3p, hsa-miR-203a-5p, hsa-miR-203b-3p, hsa-miR-204-5p, hsa-miR-205-3p, hsa-miR-205-5p, hsa-miR-2052, hsa-miR-2053, hsa-miR-206, hsa-miR-208a-3p, hsa-miR-208b-3p, hsa-miR-20a-5p, hsa-miR-20b-5p, hsa-miR-21-5p, hsa-miR-210-3p,
hsa-miR-210-5p, hsa-miR-211-3p, hsa-miR-211-5p, hsa-miR-2110, hsa-miR-2113, hsa-miR-2116-3p, hsa-miR-2116-5p, hsa-miR-2117, hsa-miR-212-5p, hsa-miR-214-3p, hsa-miR-214-5p, hsa-miR-215-3p, hsa-miR-215-5p, hsa-miR-216a-3p, hsa-miR-216a-5p, hsa-miR-216b-3p, hsa-miR-216b-5p, hsa-miR-217-5p, hsa-miR-218-1-3p, hsa-miR-218-5p, hsa-miR-219a-5p, hsa-miR-219b-3p, hsa-miR-22-3p, hsa-miR-22-5p, hsa-miR-221-3p,
hsa-miR-221-5p, hsa-miR-222-3p, hsa-miR-222-5p, hsa-miR-223-3p, hsa-miR-223-5p, hsa-miR-224-3p, hsa-miR-224-5p, hsa-miR-2276-3p, hsa-miR-2276-5p, hsa-miR-2277-3p, hsa-miR-2355-5p, hsa-miR-2392, hsa-miR-23a-3p, hsa-miR-23a-5p, hsa-miR-23b-3p, hsa-miR-23b-5p, hsa-miR-24-3p, hsa-miR-2467-3p, hsa-miR-2467-5p, hsa-miR-25-3p, hsa-miR-25-5p, hsa-miR-2681-5p, hsa-miR-2682-3p, hsa-miR-2682-5p, hsa-miR-26a-1-3p,
hsa-miR-26a-2-3p, hsa-miR-26a-5p, hsa-miR-26b-5p, hsa-miR-27a-3p, hsa-miR-27a-5p, hsa-miR-27b-3p, hsa-miR-27b-5p, hsa-miR-28-3p, hsa-miR-28-5p, hsa-miR-2861, hsa-miR-2909, hsa-miR-296-3p, hsa-miR-296-5p, hsa-miR-297, hsa-miR-298, hsa-miR-29a-3p, hsa-miR-29a-5p, hsa-miR-29b-2-5p, hsa-miR-29b-3p, hsa-miR-29c-3p, hsa-miR-301a-3p, hsa-miR-301a-5p, hsa-miR-301b-3p, hsa-miR-301b-5p, hsa-miR-302a-3p,
hsa-miR-302a-5p, hsa-miR-302b-3p, hsa-miR-302c-3p, hsa-miR-302c-5p, hsa-miR-302d-3p, hsa-miR-302e, hsa-miR-302f, hsa-miR-3065-3p, hsa-miR-3065-5p, hsa-miR-30a-3p, hsa-miR-30a-5p, hsa-miR-30b-3p, hsa-miR-30b-5p, hsa-miR-30c-1-3p, hsa-miR-30c-2-3p, hsa-miR-30c-5p, hsa-miR-30d-3p, hsa-miR-30d-5p, hsa-miR-30e-3p, hsa-miR-30e-5p, hsa-miR-31-5p, hsa-miR-3115, hsa-miR-3116, hsa-miR-3118, hsa-miR-3119,
hsa-miR-3120-3p, hsa-miR-3120-5p, hsa-miR-3121-3p, hsa-miR-3121-5p, hsa-miR-3122, hsa-miR-3124-3p, hsa-miR-3125, hsa-miR-3126-3p, hsa-miR-3126-5p, hsa-miR-3127-3p, hsa-miR-3127-5p, hsa-miR-3128, hsa-miR-3129-3p, hsa-miR-3129-5p, hsa-miR-3130-3p, hsa-miR-3130-5p, hsa-miR-3132, hsa-miR-3133, hsa-miR-3135a, hsa-miR-3135b, hsa-miR-3136-3p, hsa-miR-3136-5p, hsa-miR-3140-3p, hsa-miR-3140-5p, hsa-miR-3141,
hsa-miR-3142, hsa-miR-3143, hsa-miR-3144-3p, hsa-miR-3144-5p, hsa-miR-3145-3p, hsa-miR-3147, hsa-miR-3148, hsa-miR-3149, hsa-miR-3150a-3p, hsa-miR-3150a-5p, hsa-miR-3150b-5p, hsa-miR-3151-5p, hsa-miR-3152-3p, hsa-miR-3152-5p, hsa-miR-3153, hsa-miR-3156-3p, hsa-miR-3157-3p, hsa-miR-3157-5p, hsa-miR-3158-3p, hsa-miR-3158-5p, hsa-miR-3159, hsa-miR-3160-3p, hsa-miR-3160-5p, hsa-miR-3162-3p, hsa-miR-3162-5p,
hsa-miR-3163, hsa-miR-3165, hsa-miR-3166, hsa-miR-3167, hsa-miR-3169, hsa-miR-3173-3p, hsa-miR-3173-5p, hsa-miR-3175, hsa-miR-3177-5p, hsa-miR-3178, hsa-miR-3179, hsa-miR-3180, hsa-miR-3180-3p, hsa-miR-3180-5p, hsa-miR-3183, hsa-miR-3184-3p, hsa-miR-3184-5p, hsa-miR-3185, hsa-miR-3187-3p, hsa-miR-3187-5p, hsa-miR-3188, hsa-miR-3189-3p, hsa-miR-3189-5p, hsa-miR-3190-3p, hsa-miR-3190-5p,
hsa-miR-3191-3p, hsa-miR-3191-5p, hsa-miR-3192-3p, hsa-miR-3192-5p, hsa-miR-3194-3p, hsa-miR-3196, hsa-miR-3197, hsa-miR-3198, hsa-miR-32-3p, hsa-miR-32-5p, hsa-miR-3200-3p, hsa-miR-3200-5p, hsa-miR-3202, hsa-miR-320a-3p, hsa-miR-320b, hsa-miR-320c, hsa-miR-320d, hsa-miR-320e, hsa-miR-323a-5p, hsa-miR-323b-5p, hsa-miR-324-3p, hsa-miR-324-5p, hsa-miR-326, hsa-miR-328-3p, hsa-miR-328-5p,
hsa-miR-329-3p, hsa-miR-329-5p, hsa-miR-330-3p, hsa-miR-330-5p, hsa-miR-331-3p, hsa-miR-335-3p, hsa-miR-335-5p, hsa-miR-338-3p, hsa-miR-338-5p, hsa-miR-339-5p, hsa-miR-33a-3p, hsa-miR-33a-5p, hsa-miR-33b-3p, hsa-miR-33b-5p, hsa-miR-340-5p, hsa-miR-342-3p, hsa-miR-345-3p, hsa-miR-345-5p, hsa-miR-346, hsa-miR-34a-3p, hsa-miR-34a-5p, hsa-miR-34b-3p, hsa-miR-34b-5p, hsa-miR-34c-5p, hsa-miR-3529-3p,
hsa-miR-3605-5p, hsa-miR-3606-3p, hsa-miR-3606-5p, hsa-miR-3609, hsa-miR-361-3p, hsa-miR-361-5p, hsa-miR-3611, hsa-miR-3612, hsa-miR-3613-3p, hsa-miR-3614-5p, hsa-miR-3616-3p, hsa-miR-3616-5p, hsa-miR-3617-3p, hsa-miR-3617-5p, hsa-miR-3619-5p, hsa-miR-362-3p, hsa-miR-3621, hsa-miR-3622a-3p, hsa-miR-3622b-3p, hsa-miR-3622b-5p, hsa-miR-363-3p, hsa-miR-363-5p, hsa-miR-3646, hsa-miR-3650, hsa-miR-3652,
hsa-miR-3654, hsa-miR-3658, hsa-miR-365a-3p, hsa-miR-365a-5p, hsa-miR-365b-3p, hsa-miR-365b-5p, hsa-miR-3660, hsa-miR-3662, hsa-miR-3663-3p, hsa-miR-3663-5p, hsa-miR-3664-3p, hsa-miR-3664-5p, hsa-miR-3665, hsa-miR-3666, hsa-miR-3667-3p, hsa-miR-3667-5p, hsa-miR-367-3p, hsa-miR-3671, hsa-miR-3672, hsa-miR-3675-3p, hsa-miR-3675-5p, hsa-miR-3677-5p, hsa-miR-3679-3p, hsa-miR-3680-3p, hsa-miR-3680-5p,
hsa-miR-3681-3p, hsa-miR-3685, hsa-miR-3689a-3p, hsa-miR-3689b-3p, hsa-miR-3689c, hsa-miR-3689d, hsa-miR-369-3p, hsa-miR-3690, hsa-miR-3691-3p, hsa-miR-3692-3p, hsa-miR-3692-5p, hsa-miR-370-3p, hsa-miR-370-5p, hsa-miR-3713, hsa-miR-3714, hsa-miR-371a-3p, hsa-miR-371a-5p, hsa-miR-371b-3p, hsa-miR-371b-5p, hsa-miR-372-3p, hsa-miR-372-5p, hsa-miR-373-3p, hsa-miR-373-5p, hsa-miR-374a-3p, hsa-miR-374a-5p,
hsa-miR-374b-3p, hsa-miR-374b-5p, hsa-miR-374c-5p, hsa-miR-375-3p, hsa-miR-376a-3p, hsa-miR-376c-3p, hsa-miR-377-3p, hsa-miR-377-5p, hsa-miR-378a-3p, hsa-miR-378a-5p, hsa-miR-378b, hsa-miR-378c, hsa-miR-378d, hsa-miR-378e, hsa-miR-378f, hsa-miR-378g, hsa-miR-378h, hsa-miR-378i, hsa-miR-378j, hsa-miR-379-5p, hsa-miR-382-3p, hsa-miR-383-3p, hsa-miR-383-5p, hsa-miR-384, hsa-miR-3908,
hsa-miR-3910, hsa-miR-3911, hsa-miR-3913-5p, hsa-miR-3916, hsa-miR-3918, hsa-miR-3919, hsa-miR-3920, hsa-miR-3921, hsa-miR-3922-5p, hsa-miR-3924, hsa-miR-3925-3p, hsa-miR-3925-5p, hsa-miR-3926, hsa-miR-3927-3p, hsa-miR-3928-3p, hsa-miR-3929, hsa-miR-3934-3p, hsa-miR-3934-5p, hsa-miR-3935, hsa-miR-3937, hsa-miR-3939, hsa-miR-3940-3p, hsa-miR-3941, hsa-miR-3942-3p, hsa-miR-3943,
hsa-miR-3944-5p, hsa-miR-3973, hsa-miR-3974, hsa-miR-3977, hsa-miR-3978, hsa-miR-409-3p, hsa-miR-409-5p, hsa-miR-410-3p, hsa-miR-411-5p, hsa-miR-412-3p, hsa-miR-421, hsa-miR-422a, hsa-miR-423-3p, hsa-miR-423-5p, hsa-miR-424-3p, hsa-miR-424-5p, hsa-miR-425-5p, hsa-miR-4252, hsa-miR-4254, hsa-miR-4256, hsa-miR-4257, hsa-miR-4258, hsa-miR-4260, hsa-miR-4261, hsa-miR-4262,
hsa-miR-4263, hsa-miR-4266, hsa-miR-4267, hsa-miR-4270, hsa-miR-4271, hsa-miR-4272, hsa-miR-4273, hsa-miR-4275, hsa-miR-4276, hsa-miR-4277, hsa-miR-4278, hsa-miR-4279, hsa-miR-4282, hsa-miR-4283, hsa-miR-4284, hsa-miR-4285, hsa-miR-4286, hsa-miR-4288, hsa-miR-4289, hsa-miR-429, hsa-miR-4290, hsa-miR-4291, hsa-miR-4293, hsa-miR-4294, hsa-miR-4295,
hsa-miR-4299, hsa-miR-4300, hsa-miR-4301, hsa-miR-4302, hsa-miR-4305, hsa-miR-4306, hsa-miR-4307, hsa-miR-4308, hsa-miR-4309, hsa-miR-4310, hsa-miR-4311, hsa-miR-4314, hsa-miR-4315, hsa-miR-4319, hsa-miR-432-3p, hsa-miR-432-5p, hsa-miR-4320, hsa-miR-4323, hsa-miR-4324, hsa-miR-4326, hsa-miR-4328, hsa-miR-4329, hsa-miR-4330, hsa-miR-4418, hsa-miR-4420,
hsa-miR-4421, hsa-miR-4422, hsa-miR-4423-3p, hsa-miR-4423-5p, hsa-miR-4424, hsa-miR-4425, hsa-miR-4426, hsa-miR-4427, hsa-miR-4428, hsa-miR-4429, hsa-miR-4430, hsa-miR-4433a-3p, hsa-miR-4433a-5p, hsa-miR-4433b-5p, hsa-miR-4434, hsa-miR-4435, hsa-miR-4436b-3p, hsa-miR-4436b-5p, hsa-miR-4437, hsa-miR-4438, hsa-miR-4439, hsa-miR-4441, hsa-miR-4443, hsa-miR-4446-3p, hsa-miR-4446-5p,
hsa-miR-4447, hsa-miR-4448, hsa-miR-4452, hsa-miR-4454, hsa-miR-4455, hsa-miR-4456, hsa-miR-4457, hsa-miR-4458, hsa-miR-4463, hsa-miR-4464, hsa-miR-4465, hsa-miR-4466, hsa-miR-4468, hsa-miR-4469, hsa-miR-4470, hsa-miR-4472, hsa-miR-4473, hsa-miR-4474-5p, hsa-miR-4475, hsa-miR-4476, hsa-miR-4477a, hsa-miR-4477b, hsa-miR-4478, hsa-miR-4479, hsa-miR-448,
hsa-miR-4481, hsa-miR-4482-5p, hsa-miR-4483, hsa-miR-4484, hsa-miR-4485-5p, hsa-miR-4486, hsa-miR-4487, hsa-miR-4488, hsa-miR-4489, hsa-miR-4490, hsa-miR-4492, hsa-miR-4493, hsa-miR-4494, hsa-miR-4496, hsa-miR-4498, hsa-miR-4499, hsa-miR-449a, hsa-miR-449b-5p, hsa-miR-449c-5p, hsa-miR-4500, hsa-miR-4504, hsa-miR-4505, hsa-miR-4506, hsa-miR-4508, hsa-miR-4509,
hsa-miR-450a-1-3p, hsa-miR-450a-2-3p, hsa-miR-450b-3p, hsa-miR-450b-5p, hsa-miR-4510, hsa-miR-4511, hsa-miR-4513, hsa-miR-4514, hsa-miR-4516, hsa-miR-4517, hsa-miR-4518, hsa-miR-4519, hsa-miR-451a, hsa-miR-451b, hsa-miR-452-3p, hsa-miR-4520-2-3p, hsa-miR-4520-3p, hsa-miR-4522, hsa-miR-4524a-3p, hsa-miR-4524a-5p, hsa-miR-4524b-3p, hsa-miR-4524b-5p, hsa-miR-4525, hsa-miR-4526, hsa-miR-4527,
hsa-miR-4528, hsa-miR-4529-3p, hsa-miR-4530, hsa-miR-4531, hsa-miR-4533, hsa-miR-4534, hsa-miR-4535, hsa-miR-4537, hsa-miR-4539, hsa-miR-454-3p, hsa-miR-454-5p, hsa-miR-455-3p, hsa-miR-455-5p, hsa-miR-4632-5p, hsa-miR-4634, hsa-miR-4635, hsa-miR-4637, hsa-miR-4638-3p, hsa-miR-4638-5p, hsa-miR-4639-3p, hsa-miR-4639-5p, hsa-miR-4640-5p, hsa-miR-4641, hsa-miR-4643, hsa-miR-4644,
hsa-miR-4645-3p, hsa-miR-4645-5p, hsa-miR-4646-3p, hsa-miR-4647, hsa-miR-4648, hsa-miR-4649-3p, hsa-miR-4650-5p, hsa-miR-4651, hsa-miR-4652-3p, hsa-miR-4652-5p, hsa-miR-4653-5p, hsa-miR-4654, hsa-miR-4655-5p, hsa-miR-4659a-3p, hsa-miR-4659b-3p, hsa-miR-466, hsa-miR-4660, hsa-miR-4661-3p, hsa-miR-4662a-5p, hsa-miR-4662b, hsa-miR-4665-5p, hsa-miR-4666a-3p, hsa-miR-4667-3p, hsa-miR-4668-5p, hsa-miR-4670-3p,
hsa-miR-4670-5p, hsa-miR-4671-3p, hsa-miR-4673, hsa-miR-4676-5p, hsa-miR-4677-5p, hsa-miR-4678, hsa-miR-4679, hsa-miR-4680-3p, hsa-miR-4680-5p, hsa-miR-4681, hsa-miR-4682, hsa-miR-4683, hsa-miR-4684-5p, hsa-miR-4685-5p, hsa-miR-4686, hsa-miR-4687-3p, hsa-miR-4687-5p, hsa-miR-4688, hsa-miR-4689, hsa-miR-4690-3p, hsa-miR-4691-3p, hsa-miR-4691-5p, hsa-miR-4692, hsa-miR-4693-3p, hsa-miR-4693-5p,
hsa-miR-4694-3p, hsa-miR-4695-3p, hsa-miR-4695-5p, hsa-miR-4696, hsa-miR-4697-5p, hsa-miR-4698, hsa-miR-4699-3p, hsa-miR-4699-5p, hsa-miR-4700-3p, hsa-miR-4701-3p, hsa-miR-4701-5p, hsa-miR-4704-3p, hsa-miR-4705, hsa-miR-4706, hsa-miR-4707-3p, hsa-miR-4709-3p, hsa-miR-4709-5p, hsa-miR-4710, hsa-miR-4711-5p, hsa-miR-4712-5p, hsa-miR-4713-3p, hsa-miR-4713-5p, hsa-miR-4714-5p, hsa-miR-4715-3p, hsa-miR-4716-3p,
hsa-miR-4716-5p, hsa-miR-4718, hsa-miR-4719, hsa-miR-4720-3p, hsa-miR-4720-5p, hsa-miR-4721, hsa-miR-4722-3p, hsa-miR-4722-5p, hsa-miR-4723-3p, hsa-miR-4723-5p, hsa-miR-4724-5p, hsa-miR-4725-3p, hsa-miR-4725-5p, hsa-miR-4726-3p, hsa-miR-4726-5p, hsa-miR-4727-5p, hsa-miR-4728-3p, hsa-miR-4728-5p, hsa-miR-4731-3p, hsa-miR-4731-5p, hsa-miR-4732-3p, hsa-miR-4733-3p, hsa-miR-4733-5p, hsa-miR-4735-3p, hsa-miR-4735-5p

microRNA set: protein autophosphorylation (GO:0046777)
